# psoriasis

Organism: Homo sapiens
Source: Enrichr library OMIM Expanded
Set type: genes associated with a disease
Resource: http://www.omim.org/downloads

Genes (88):
ADCY1, ADCY2, ADCY5, ADORA2A, ADRB2, AHR, AIP, AKAP13, APC, ARHGEF4, ARNT, AXIN2, BUB1, CARD14, CAV1, CAV3, CCND1, CDK1, CDX2, CEBPA, CGA, CREB1, CREBBP, CRHR1, CSNK2A1,
CSNK2A2, CTBP1, CTNNB1, CXCR2, DRD1, DRD2, EGFR, EP300, FOS, FUS, GIPC1, GNAI2, GNAQ, GNAS, GTF2B, HDAC2, HMGA2, HNF1A, HNF1B, HNF4A, HSP90AA1, IGF1R, IL23R, IQGAP1, JAK1,
JAK2, KPNA2, LHB, LHCGR, MEN1, NCOR2, NFKB1, NHERF1, NR2F1, OPRD1, PIK3R1, PLAG1, POU2F1, PPARA, PPP2CA, PRKACA, PSORS10, PSORS11, PSORS3, PSORS4, PSORS5, PSORS6, PSORS8, PSORS9, PTGIR,
PTK2, PTPN13, PTPRK, PTPRU, RELA, RGS18, SMAD1, STAT3, TFAP2A, THRA, TSHB, TSHR, VIPR1
